RRN3
Homo sapiens, miEAA, miRTarBase mature

microRNAs (30):
hsa-miR-4804-3p, hsa-miR-92b-3p, hsa-miR-5589-3p, hsa-miR-519d-3p, hsa-miR-3187-3p, hsa-miR-4286, hsa-miR-4647, hsa-miR-4662b, hsa-miR-25-3p, hsa-miR-92a-3p, hsa-miR-106b-5p, hsa-miR-106a-5p, hsa-miR-20a-5p, hsa-miR-548ah-5p, hsa-miR-5590-3p, hsa-miR-4720-3p, hsa-miR-4796-3p, hsa-miR-4529-5p, hsa-miR-93-5p, hsa-miR-32-5p, hsa-miR-17-5p, hsa-miR-526b-3p, hsa-miR-20b-5p, hsa-miR-5692a, hsa-miR-363-3p,
hsa-miR-142-5p, hsa-miR-367-3p, hsa-miR-3609, hsa-miR-191-5p, hsa-miR-4426
